Organism: Rattus norvegicus
Source: Gene Ontology annotations
Aspect: biological process
Evidence codes: IBA biological aspect of ancestor; IEA electronic annotation; ISO sequence orthology

Genes annotated directly (2):
- Slc35b2 (solute carrier family 35 member B2): involved in, IBA; IEA; ISO
- Slc35b3 (solute carrier family 35 member B3): involved in, IBA

GO term: 3'-phosphoadenosine 5'-phosphosulfate transport
The directed movement of 3'-phosphoadenosine 5'-phosphosulfate, a naturally occurring mixed anhydride synthesized from adenosine 5'-phosphosulfate, into, out of or within a cell, or between cells, by means of some agent such as a transporter or pore.
Identifier: GO:0046963
Synonyms: 3'-phosphoadenosine 5'-phosphosulphate transport; adenosine 3'-phosphate 5'-phosphosulfate transport; PAPS transport
Parent terms: is a purine ribonucleotide transport; is a adenine nucleotide transport; is a sulfur compound transport
Child terms with annotated genes: 3'-phospho-5'-adenylyl sulfate transmembrane transport (2)
